IRX2 (iroquois homeobox 2)
Homo sapiens, ChEA3 tissue library, adipose

Content: genes co-expressed with the factor in samples of this tissue

Co-expressed genes (300):
EEF1A1P11 RP11-553P9.1 RP11-756P10.3 FTH1P7 EEF1A1P25 RP11-101E3.5 CDKL4 HMGN2P3 TUBBP1 ARGFXP1 PSMC1P10 LPAR3 BNIP3P1 AC004076.9 EEF1A1P33 ZNF625 DYNLT2 BPNT1 IRX5 MED19 PSMC1P2 C17orf67 C1orf174 CNOT9 RP11-72K17.1
RPS13P2 RP11-47F1.1 USP27X UBTFL11 HSP90AB7P ZNF786 TPI1P1 MIX23 PABPC1P4 RPS4XP13 GLMN LIN52 CNTD1 RP11-234A1.1 NRBF2P5 TAGLN2P1 ABC13-47656900H15.1 RPS7P1 DR1 RP11-467L13.5 RP5-1041C10.3 RPL7P10 EIF4EP2 CYP51A1P2 AKNAD1
FOXF1 NEUROD1 TNIP3 MIP ZNF547 IL1RAPL1 TPT1P4 PTGES3P1 RP11-603J24.7 RP11-694O4.1 RP11-571F15.3 UNC93B3 OPRK1 EEF1A1P31 RP4-673D20.6 RP3-347M6.2 ZNF285 UBE2V1P9 RP5-928E24.4 HTATSF1P1 LRRC19 RBMXP4 PRAMEF17 TUBBP2 PTGES3P3
KRTAP5-4 RP11-525E9.1 MTRF1LP2 RP11-375N9.2 THRAP3P1 OR7E148P YBX2P1 MKI67P1 AP000357.4 RP11-109N23.5 CBX1P2 RP11-349G13.3 OR4F6 SEC63P2 DNAJC19P1 PHF5AP1 OR7E21P CH507-42P11.1 HMGN1P30 RP11-179A10.2 MEIOSIN KCTD4 AC008686.1 TBC1D3JP RP11-159K7.1
CTB-60B18.10 OR7E55P STK33P1 SERBP1P5 RPL6P2 NFE2L3P1 CRB1 SLC35G3 RP3-455H14.1 TNRC18P3 CCNL2P1 KRT18P5 POLR1C DUSP12 Z69890.1 RP11-451G4.2 RP11-548H18.2 DPY19L2P3 NKX3-1 BRD7P1 HS3ST3B1 RP11-356C4.6 AANAT NIFKP4 ABC7-42418200C9.1
AC009948.7 RP11-567O18.1 FTH1P11 SMIM18 AC140076.1 SLC13A1 STPG2 SERAC1 MDGA2 AC138517.6 BIRC7 WI2-89927D4.1 AC005752.10 DAW1 RP11-423E7.1 EPHX4 FTOP1 NUCLEOLINP1 FAF1 RPL7P21 C10orf67 CENPUP2 KB-1980E6.2 GBA3 EIF4BP7
STAG2 NOL4 RP11-680E19.1 RP1-179N16.3 NLGN3 AKAP3 EMC8 ZNF317 CTD-2017C7.3 TMEM121B TAS2R3 TATDN2P3 OTUD4P1 BRMS1 HSPA1B AOC1 RP11-32B5.1 DSTNP1 POU2F3 ADH7 CTD-2521M24.13 INSYN2B WBP2NL RPL7P9 RFC4
FBXO21 HAUS1 CFAP107 GJA1P1 PRKAA2 RNASEH1 RTL10 AC074141.3 FAM74A4 TTC39C VMAC BROX EMX2 NR6A1 USF1 B3GLCT AC083899.1 CASP6 TADA1 ZNF492 FBXO45 RP11-820K3.2 LAMB4 GP1BA PEAK3
AGBL2 AP004289.2 RP1-34L19.1 DPF3 PIP5KL1 IQGAP3 METTL9 RP11-484L7.1 GDAP1L1 ABHD17C AC069368.3 EN1 WDR25 B3GALT1 ALG1L1P FBXO33 TBPL1 MTRNR2L13 SLC30A7 MMACHC RBFOX3 CADPS ATP2C2 ETFBKMT YEATS4
PLD5 BCORP1 TRIM63 DYRK3 CA14 CDK15 SULT1A1 ALYREF TRIM32 MIA2 NTNG1 METTL2A RP11-542C16.2 PDP1 RBM22P2 GEMIN2 HNF4A GGACT CARNMT1 NAIF1 MED31 MTCO3P11 RNF39 ZNF2 WDR12
NPM3 AGAP14P TSPYL5 RP11-665C16.9 KATNA1 DPP6 MKRN9P CDH4 LCA5L WDR36 ATP6V1C2 MARVELD2 EIF1AXP1 CTD-2287O16.1 PPIL6 RNASEH2B TMEM239 MTRNR2L7 SERPIND1 AICDA EIF5A2 TUBGCP2 PPIE PRR7 SLC18A1
GIN1 WDR44 GPATCH2 CLC FGF8 LGMNP1 SYCP3 ARHGAP44 SLC25A48 FMR1 BEND3 CFAP157 CTD-2370N5.3 TBC1D7 COL19A1 RADX FAM186B NEK11 RP1-296G17.3 TRIM45 MIMS1 SAMD12 SLX4IP CACNA1A ZNF48
